Organism: Homo sapiens
Source: miEAA, GO Annotations indirect mature

microRNAs (51):
hsa-miR-296-3p, hsa-miR-6846-5p, hsa-miR-206, hsa-miR-504-3p, hsa-miR-6848-5p, hsa-miR-26b-5p, hsa-miR-2467-3p, hsa-miR-4648, hsa-miR-6805-5p, hsa-miR-6769b-5p, hsa-miR-6791-3p, hsa-miR-15b-5p, hsa-miR-335-5p, hsa-let-7e-5p, hsa-miR-7113-5p, hsa-miR-92a-2-5p, hsa-miR-4298, hsa-miR-6829-3p, hsa-miR-4283, hsa-miR-6769a-5p, hsa-miR-183-5p, hsa-miR-3678-3p, hsa-miR-6798-5p, hsa-miR-125a-5p, hsa-miR-3074-5p,
hsa-miR-541-3p, hsa-miR-504-5p, hsa-miR-5001-3p, hsa-miR-186-5p, hsa-miR-1250-3p, hsa-miR-6764-5p, hsa-miR-7152-5p, hsa-miR-1915-3p, hsa-miR-34a-5p, hsa-miR-571, hsa-miR-4685-5p, hsa-miR-1226-3p, hsa-miR-30c-5p, hsa-miR-8089, hsa-miR-1-3p, hsa-miR-4726-3p, hsa-miR-1302, hsa-miR-6840-3p, hsa-miR-30a-5p, hsa-miR-6778-3p, hsa-miR-1260b, hsa-miR-498-5p, hsa-miR-92b-3p, hsa-miR-6837-5p, hsa-miR-6836-3p,
hsa-miR-654-5p

microRNA set: NADP metabolic process (GO:0006739)
